microRNA set: NOD-like receptor signaling pathway
Species: Homo sapiens
Database: miEAA, KEGG mature

microRNAs (1682):
hsa-let-7a-2-3p, hsa-let-7a-5p, hsa-let-7b-5p, hsa-let-7c-3p, hsa-let-7c-5p, hsa-let-7d-5p, hsa-let-7e-5p, hsa-let-7f-2-3p, hsa-let-7f-5p, hsa-let-7g-3p, hsa-let-7g-5p, hsa-let-7i-5p, hsa-miR-1-3p, hsa-miR-100-3p, hsa-miR-100-5p, hsa-miR-101-3p, hsa-miR-101-5p, hsa-miR-103a-2-5p, hsa-miR-103a-3p, hsa-miR-106a-3p, hsa-miR-106a-5p, hsa-miR-106b-5p, hsa-miR-107, hsa-miR-10a-3p, hsa-miR-10a-5p,
hsa-miR-10b-3p, hsa-miR-10b-5p, hsa-miR-1178-3p, hsa-miR-1178-5p, hsa-miR-1180-5p, hsa-miR-1182, hsa-miR-1183, hsa-miR-1184, hsa-miR-1185-1-3p, hsa-miR-1185-2-3p, hsa-miR-1193, hsa-miR-1199-5p, hsa-miR-1200, hsa-miR-1202, hsa-miR-1205, hsa-miR-1207-3p, hsa-miR-1207-5p, hsa-miR-1208, hsa-miR-122-3p, hsa-miR-122-5p, hsa-miR-1224-3p, hsa-miR-1225-3p, hsa-miR-1225-5p, hsa-miR-1226-3p, hsa-miR-1226-5p,
hsa-miR-1227-3p, hsa-miR-1227-5p, hsa-miR-1228-3p, hsa-miR-1228-5p, hsa-miR-122b-5p, hsa-miR-1233-3p, hsa-miR-1233-5p, hsa-miR-1234-3p, hsa-miR-1236-3p, hsa-miR-1236-5p, hsa-miR-1238-5p, hsa-miR-124-3p, hsa-miR-124-5p, hsa-miR-1244, hsa-miR-1245a, hsa-miR-1245b-3p, hsa-miR-1245b-5p, hsa-miR-1247-3p, hsa-miR-1249-5p, hsa-miR-1250-3p, hsa-miR-1251-3p, hsa-miR-1251-5p, hsa-miR-1252-3p, hsa-miR-1252-5p, hsa-miR-1253,
hsa-miR-1255a, hsa-miR-1255b-2-3p, hsa-miR-1255b-5p, hsa-miR-1258, hsa-miR-125a-3p, hsa-miR-125a-5p, hsa-miR-125b-2-3p, hsa-miR-125b-5p, hsa-miR-126-3p, hsa-miR-126-5p, hsa-miR-1260a, hsa-miR-1260b, hsa-miR-1261, hsa-miR-1262, hsa-miR-1264, hsa-miR-1265, hsa-miR-1266-3p, hsa-miR-1266-5p, hsa-miR-1267, hsa-miR-1268a, hsa-miR-1268b, hsa-miR-1270, hsa-miR-1271-5p, hsa-miR-1272, hsa-miR-1273h-3p,
hsa-miR-1273h-5p, hsa-miR-1276, hsa-miR-1277-5p, hsa-miR-1278, hsa-miR-128-1-5p, hsa-miR-128-2-5p, hsa-miR-128-3p, hsa-miR-1281, hsa-miR-1282, hsa-miR-1284, hsa-miR-1285-3p, hsa-miR-1287-3p, hsa-miR-1288-5p, hsa-miR-1289, hsa-miR-129-5p, hsa-miR-1290, hsa-miR-1292-3p, hsa-miR-1292-5p, hsa-miR-1293, hsa-miR-1294, hsa-miR-1295b-3p, hsa-miR-1295b-5p, hsa-miR-1298-3p, hsa-miR-1301-3p, hsa-miR-1302,
hsa-miR-1303, hsa-miR-1304-3p, hsa-miR-1304-5p, hsa-miR-1305, hsa-miR-1306-5p, hsa-miR-1307-3p, hsa-miR-130a-3p, hsa-miR-130a-5p, hsa-miR-130b-3p, hsa-miR-130b-5p, hsa-miR-132-3p, hsa-miR-1321, hsa-miR-1322, hsa-miR-1323, hsa-miR-1324, hsa-miR-133a-3p, hsa-miR-133a-5p, hsa-miR-133b, hsa-miR-134-5p, hsa-miR-1343-5p, hsa-miR-135a-5p, hsa-miR-135b-5p, hsa-miR-136-5p, hsa-miR-138-2-3p, hsa-miR-138-5p,
hsa-miR-139-3p, hsa-miR-139-5p, hsa-miR-140-3p, hsa-miR-140-5p, hsa-miR-141-3p, hsa-miR-141-5p, hsa-miR-142-3p, hsa-miR-142-5p, hsa-miR-143-3p, hsa-miR-143-5p, hsa-miR-145-5p, hsa-miR-1468-3p, hsa-miR-146a-3p, hsa-miR-146a-5p, hsa-miR-146b-5p, hsa-miR-1470, hsa-miR-148a-3p, hsa-miR-148a-5p, hsa-miR-148b-3p, hsa-miR-148b-5p, hsa-miR-149-3p, hsa-miR-149-5p, hsa-miR-150-3p, hsa-miR-150-5p, hsa-miR-151a-3p,
hsa-miR-152-3p, hsa-miR-152-5p, hsa-miR-153-3p, hsa-miR-153-5p, hsa-miR-1537-5p, hsa-miR-154-3p, hsa-miR-155-3p, hsa-miR-155-5p, hsa-miR-15a-3p, hsa-miR-15a-5p, hsa-miR-15b-3p, hsa-miR-15b-5p, hsa-miR-16-1-3p, hsa-miR-16-2-3p, hsa-miR-16-5p, hsa-miR-17-3p, hsa-miR-17-5p, hsa-miR-181a-2-3p, hsa-miR-181a-5p, hsa-miR-181b-2-3p, hsa-miR-181b-3p, hsa-miR-181b-5p, hsa-miR-181c-5p, hsa-miR-181d-5p, hsa-miR-182-3p,
hsa-miR-182-5p, hsa-miR-1827, hsa-miR-183-3p, hsa-miR-183-5p, hsa-miR-184, hsa-miR-185-3p, hsa-miR-185-5p, hsa-miR-186-3p, hsa-miR-186-5p, hsa-miR-187-3p, hsa-miR-188-3p, hsa-miR-188-5p, hsa-miR-18a-3p, hsa-miR-18a-5p, hsa-miR-18b-3p, hsa-miR-18b-5p, hsa-miR-1909-3p, hsa-miR-1909-5p, hsa-miR-190a-3p, hsa-miR-190b-5p, hsa-miR-1910-3p, hsa-miR-1912-3p, hsa-miR-1913, hsa-miR-1914-3p, hsa-miR-1915-3p,
hsa-miR-1915-5p, hsa-miR-192-3p, hsa-miR-192-5p, hsa-miR-193a-3p, hsa-miR-193a-5p, hsa-miR-193b-3p, hsa-miR-193b-5p, hsa-miR-194-3p, hsa-miR-194-5p, hsa-miR-195-3p, hsa-miR-195-5p, hsa-miR-196a-3p, hsa-miR-196a-5p, hsa-miR-196b-3p, hsa-miR-196b-5p, hsa-miR-197-3p, hsa-miR-197-5p, hsa-miR-1972, hsa-miR-1976, hsa-miR-198, hsa-miR-199a-3p, hsa-miR-199a-5p, hsa-miR-199b-3p, hsa-miR-19a-3p, hsa-miR-19a-5p,
hsa-miR-19b-1-5p, hsa-miR-19b-3p, hsa-miR-200a-3p, hsa-miR-200b-3p, hsa-miR-200b-5p, hsa-miR-200c-3p, hsa-miR-200c-5p, hsa-miR-202-3p, hsa-miR-202-5p, hsa-miR-203a-3p, hsa-miR-203a-5p, hsa-miR-203b-3p, hsa-miR-204-3p, hsa-miR-204-5p, hsa-miR-205-3p, hsa-miR-205-5p, hsa-miR-2053, hsa-miR-2054, hsa-miR-206, hsa-miR-208a-3p, hsa-miR-208a-5p, hsa-miR-208b-3p, hsa-miR-208b-5p, hsa-miR-20a-5p, hsa-miR-20b-5p,
hsa-miR-21-5p, hsa-miR-211-5p, hsa-miR-2110, hsa-miR-2113, hsa-miR-2114-3p, hsa-miR-2115-3p, hsa-miR-2115-5p, hsa-miR-2116-3p, hsa-miR-212-3p, hsa-miR-212-5p, hsa-miR-214-3p, hsa-miR-215-3p, hsa-miR-215-5p, hsa-miR-216a-3p, hsa-miR-216b-3p, hsa-miR-216b-5p, hsa-miR-218-1-3p, hsa-miR-218-5p, hsa-miR-219a-1-3p, hsa-miR-219a-2-3p, hsa-miR-219b-3p, hsa-miR-221-3p, hsa-miR-221-5p, hsa-miR-222-3p, hsa-miR-222-5p,
hsa-miR-223-3p, hsa-miR-223-5p, hsa-miR-224-3p, hsa-miR-224-5p, hsa-miR-2276-3p, hsa-miR-2276-5p, hsa-miR-2277-3p, hsa-miR-2278, hsa-miR-2355-3p, hsa-miR-2355-5p, hsa-miR-2392, hsa-miR-23a-3p, hsa-miR-23a-5p, hsa-miR-23b-3p, hsa-miR-23b-5p, hsa-miR-23c, hsa-miR-24-1-5p, hsa-miR-24-2-5p, hsa-miR-24-3p, hsa-miR-2467-3p, hsa-miR-2467-5p, hsa-miR-25-3p, hsa-miR-25-5p, hsa-miR-2681-3p, hsa-miR-2681-5p,
hsa-miR-2682-3p, hsa-miR-2682-5p, hsa-miR-26a-1-3p, hsa-miR-26a-2-3p, hsa-miR-26a-5p, hsa-miR-26b-5p, hsa-miR-27a-3p, hsa-miR-27a-5p, hsa-miR-27b-3p, hsa-miR-27b-5p, hsa-miR-28-5p, hsa-miR-2861, hsa-miR-296-3p, hsa-miR-296-5p, hsa-miR-297, hsa-miR-298, hsa-miR-299-5p, hsa-miR-29a-3p, hsa-miR-29a-5p, hsa-miR-29b-1-5p, hsa-miR-29b-3p, hsa-miR-29c-3p, hsa-miR-301a-3p, hsa-miR-301a-5p, hsa-miR-301b-3p,
hsa-miR-301b-5p, hsa-miR-302a-3p, hsa-miR-302a-5p, hsa-miR-302b-3p, hsa-miR-302b-5p, hsa-miR-302c-3p, hsa-miR-302d-3p, hsa-miR-302d-5p, hsa-miR-302e, hsa-miR-302f, hsa-miR-3064-3p, hsa-miR-3064-5p, hsa-miR-3065-5p, hsa-miR-3074-5p, hsa-miR-30a-3p, hsa-miR-30a-5p, hsa-miR-30b-3p, hsa-miR-30b-5p, hsa-miR-30c-1-3p, hsa-miR-30c-2-3p, hsa-miR-30c-5p, hsa-miR-30d-5p, hsa-miR-30e-3p, hsa-miR-30e-5p, hsa-miR-31-3p,
hsa-miR-31-5p, hsa-miR-3117-5p, hsa-miR-3118, hsa-miR-3119, hsa-miR-3120-3p, hsa-miR-3120-5p, hsa-miR-3121-3p, hsa-miR-3121-5p, hsa-miR-3122, hsa-miR-3123, hsa-miR-3124-3p, hsa-miR-3125, hsa-miR-3126-3p, hsa-miR-3126-5p, hsa-miR-3127-3p, hsa-miR-3127-5p, hsa-miR-3128, hsa-miR-3129-5p, hsa-miR-3130-3p, hsa-miR-3130-5p, hsa-miR-3132, hsa-miR-3133, hsa-miR-3134, hsa-miR-3135b, hsa-miR-3136-5p,
hsa-miR-3137, hsa-miR-3140-3p, hsa-miR-3140-5p, hsa-miR-3142, hsa-miR-3143, hsa-miR-3144-5p, hsa-miR-3148, hsa-miR-3149, hsa-miR-3150a-3p, hsa-miR-3150b-3p, hsa-miR-3152-3p, hsa-miR-3152-5p, hsa-miR-3153, hsa-miR-3154, hsa-miR-3156-3p, hsa-miR-3157-3p, hsa-miR-3157-5p, hsa-miR-3158-3p, hsa-miR-3158-5p, hsa-miR-3159, hsa-miR-3160-3p, hsa-miR-3161, hsa-miR-3162-3p, hsa-miR-3162-5p, hsa-miR-3163,
hsa-miR-3164, hsa-miR-3165, hsa-miR-3166, hsa-miR-3167, hsa-miR-3170, hsa-miR-3173-3p, hsa-miR-3175, hsa-miR-3176, hsa-miR-3178, hsa-miR-3179, hsa-miR-3180-5p, hsa-miR-3183, hsa-miR-3184-3p, hsa-miR-3184-5p, hsa-miR-3185, hsa-miR-3186-3p, hsa-miR-3186-5p, hsa-miR-3187-3p, hsa-miR-3187-5p, hsa-miR-3188, hsa-miR-3189-3p, hsa-miR-3190-5p, hsa-miR-3191-3p, hsa-miR-3191-5p, hsa-miR-3192-5p,
hsa-miR-3194-3p, hsa-miR-3194-5p, hsa-miR-3198, hsa-miR-32-3p, hsa-miR-32-5p, hsa-miR-3202, hsa-miR-320a-3p, hsa-miR-320b, hsa-miR-320c, hsa-miR-323a-3p, hsa-miR-323a-5p, hsa-miR-324-3p, hsa-miR-324-5p, hsa-miR-326, hsa-miR-329-3p, hsa-miR-329-5p, hsa-miR-331-3p, hsa-miR-331-5p, hsa-miR-335-3p, hsa-miR-335-5p, hsa-miR-337-3p, hsa-miR-338-5p, hsa-miR-339-3p, hsa-miR-339-5p, hsa-miR-33a-3p,
hsa-miR-33a-5p, hsa-miR-33b-5p, hsa-miR-340-3p, hsa-miR-340-5p, hsa-miR-342-3p, hsa-miR-342-5p, hsa-miR-345-3p, hsa-miR-346, hsa-miR-34a-3p, hsa-miR-34a-5p, hsa-miR-34b-3p, hsa-miR-34b-5p, hsa-miR-34c-3p, hsa-miR-34c-5p, hsa-miR-3529-3p, hsa-miR-3529-5p, hsa-miR-3605-5p, hsa-miR-3606-3p, hsa-miR-3606-5p, hsa-miR-3609, hsa-miR-361-3p, hsa-miR-361-5p, hsa-miR-3611, hsa-miR-3612, hsa-miR-3613-3p,
hsa-miR-3614-3p, hsa-miR-3614-5p, hsa-miR-3615, hsa-miR-3616-5p, hsa-miR-3617-5p, hsa-miR-3618, hsa-miR-3619-3p, hsa-miR-3619-5p, hsa-miR-362-3p, hsa-miR-362-5p, hsa-miR-3620-3p, hsa-miR-3621, hsa-miR-3622a-3p, hsa-miR-3622b-3p, hsa-miR-3622b-5p, hsa-miR-363-3p, hsa-miR-363-5p, hsa-miR-3646, hsa-miR-3650, hsa-miR-3652, hsa-miR-3658, hsa-miR-3659, hsa-miR-365a-3p, hsa-miR-3662, hsa-miR-3663-5p,
hsa-miR-3664-3p, hsa-miR-3664-5p, hsa-miR-3665, hsa-miR-3666, hsa-miR-3667-3p, hsa-miR-3668, hsa-miR-367-3p, hsa-miR-367-5p, hsa-miR-3670, hsa-miR-3671, hsa-miR-3672, hsa-miR-3674, hsa-miR-3675-5p, hsa-miR-3678-3p, hsa-miR-3679-3p, hsa-miR-3680-3p, hsa-miR-3680-5p, hsa-miR-3681-3p, hsa-miR-3682-5p, hsa-miR-3684, hsa-miR-3685, hsa-miR-3688-3p, hsa-miR-3688-5p, hsa-miR-3689a-3p, hsa-miR-3689b-3p,
hsa-miR-3689c, hsa-miR-3689d, hsa-miR-369-3p, hsa-miR-3690, hsa-miR-3691-3p, hsa-miR-3691-5p, hsa-miR-3692-3p, hsa-miR-3692-5p, hsa-miR-370-3p, hsa-miR-3714, hsa-miR-371a-3p, hsa-miR-371a-5p, hsa-miR-371b-3p, hsa-miR-371b-5p, hsa-miR-372-3p, hsa-miR-372-5p, hsa-miR-373-3p, hsa-miR-373-5p, hsa-miR-374a-3p, hsa-miR-374a-5p, hsa-miR-374b-3p, hsa-miR-374b-5p, hsa-miR-374c-5p, hsa-miR-375-3p, hsa-miR-376a-3p,
hsa-miR-376b-3p, hsa-miR-376c-3p, hsa-miR-377-3p, hsa-miR-377-5p, hsa-miR-378a-3p, hsa-miR-378a-5p, hsa-miR-379-5p, hsa-miR-381-3p, hsa-miR-381-5p, hsa-miR-382-5p, hsa-miR-383-3p, hsa-miR-383-5p, hsa-miR-384, hsa-miR-3908, hsa-miR-3909, hsa-miR-3910, hsa-miR-3913-5p, hsa-miR-3914, hsa-miR-3916, hsa-miR-3918, hsa-miR-3919, hsa-miR-3920, hsa-miR-3921, hsa-miR-3922-3p, hsa-miR-3922-5p,
hsa-miR-3924, hsa-miR-3925-5p, hsa-miR-3926, hsa-miR-3927-3p, hsa-miR-3927-5p, hsa-miR-3929, hsa-miR-3934-5p, hsa-miR-3936, hsa-miR-3940-3p, hsa-miR-3940-5p, hsa-miR-3941, hsa-miR-3942-5p, hsa-miR-3943, hsa-miR-3945, hsa-miR-3973, hsa-miR-3975, hsa-miR-3976, hsa-miR-3977, hsa-miR-409-3p, hsa-miR-410-3p, hsa-miR-411-5p, hsa-miR-412-3p, hsa-miR-421, hsa-miR-423-3p, hsa-miR-423-5p,
hsa-miR-424-5p, hsa-miR-425-3p, hsa-miR-425-5p, hsa-miR-4252, hsa-miR-4253, hsa-miR-4254, hsa-miR-4256, hsa-miR-4257, hsa-miR-4258, hsa-miR-4260, hsa-miR-4261, hsa-miR-4263, hsa-miR-4264, hsa-miR-4265, hsa-miR-4266, hsa-miR-4268, hsa-miR-4269, hsa-miR-4271, hsa-miR-4272, hsa-miR-4273, hsa-miR-4276, hsa-miR-4279, hsa-miR-4280, hsa-miR-4282, hsa-miR-4283,
hsa-miR-4284, hsa-miR-4286, hsa-miR-4287, hsa-miR-4289, hsa-miR-429, hsa-miR-4290, hsa-miR-4291, hsa-miR-4292, hsa-miR-4294, hsa-miR-4295, hsa-miR-4296, hsa-miR-4297, hsa-miR-4298, hsa-miR-4300, hsa-miR-4301, hsa-miR-4302, hsa-miR-4303, hsa-miR-4304, hsa-miR-4306, hsa-miR-4308, hsa-miR-4309, hsa-miR-431-5p, hsa-miR-4310, hsa-miR-4311, hsa-miR-4312,
hsa-miR-4313, hsa-miR-4314, hsa-miR-4316, hsa-miR-4318, hsa-miR-4319, hsa-miR-4320, hsa-miR-4322, hsa-miR-4324, hsa-miR-4325, hsa-miR-4326, hsa-miR-4327, hsa-miR-4328, hsa-miR-433-3p, hsa-miR-4330, hsa-miR-4420, hsa-miR-4421, hsa-miR-4422, hsa-miR-4423-3p, hsa-miR-4423-5p, hsa-miR-4426, hsa-miR-4427, hsa-miR-4430, hsa-miR-4432, hsa-miR-4433a-3p, hsa-miR-4433b-3p,
hsa-miR-4434, hsa-miR-4435, hsa-miR-4436a, hsa-miR-4436b-3p, hsa-miR-4436b-5p, hsa-miR-4438, hsa-miR-4439, hsa-miR-4443, hsa-miR-4445-5p, hsa-miR-4446-3p, hsa-miR-4446-5p, hsa-miR-4448, hsa-miR-4451, hsa-miR-4452, hsa-miR-4453, hsa-miR-4454, hsa-miR-4455, hsa-miR-4456, hsa-miR-4457, hsa-miR-4458, hsa-miR-4464, hsa-miR-4467, hsa-miR-4468, hsa-miR-4469, hsa-miR-4471,
hsa-miR-4474-5p, hsa-miR-4475, hsa-miR-4476, hsa-miR-4478, hsa-miR-448, hsa-miR-4480, hsa-miR-4482-3p, hsa-miR-4482-5p, hsa-miR-4483, hsa-miR-4484, hsa-miR-4485-5p, hsa-miR-4487, hsa-miR-4489, hsa-miR-4493, hsa-miR-4494, hsa-miR-4495, hsa-miR-4499, hsa-miR-449a, hsa-miR-449b-3p, hsa-miR-449b-5p, hsa-miR-449c-5p, hsa-miR-4500, hsa-miR-4503, hsa-miR-4505, hsa-miR-4507,
hsa-miR-4508, hsa-miR-4509, hsa-miR-450a-1-3p, hsa-miR-450a-2-3p, hsa-miR-450a-5p, hsa-miR-450b-5p, hsa-miR-4510, hsa-miR-4511, hsa-miR-4512, hsa-miR-4513, hsa-miR-4514, hsa-miR-4516, hsa-miR-4517, hsa-miR-4518, hsa-miR-4519, hsa-miR-451a, hsa-miR-451b, hsa-miR-452-5p, hsa-miR-4520-2-3p, hsa-miR-4520-3p, hsa-miR-4522, hsa-miR-4524a-3p, hsa-miR-4524a-5p, hsa-miR-4524b-3p, hsa-miR-4524b-5p,
hsa-miR-4525, hsa-miR-4529-5p, hsa-miR-4530, hsa-miR-4531, hsa-miR-4533, hsa-miR-4534, hsa-miR-4537, hsa-miR-4538, hsa-miR-4539, hsa-miR-454-3p, hsa-miR-454-5p, hsa-miR-4540, hsa-miR-455-3p, hsa-miR-455-5p, hsa-miR-4632-5p, hsa-miR-4633-3p, hsa-miR-4633-5p, hsa-miR-4635, hsa-miR-4638-5p, hsa-miR-4639-3p, hsa-miR-4639-5p, hsa-miR-4640-3p, hsa-miR-4640-5p, hsa-miR-4641, hsa-miR-4643,
hsa-miR-4644, hsa-miR-4646-5p, hsa-miR-4647, hsa-miR-4648, hsa-miR-4649-3p, hsa-miR-4649-5p, hsa-miR-4650-3p, hsa-miR-4650-5p, hsa-miR-4651, hsa-miR-4652-3p, hsa-miR-4652-5p, hsa-miR-4653-3p, hsa-miR-4653-5p, hsa-miR-4658, hsa-miR-4659a-3p, hsa-miR-4659a-5p, hsa-miR-4659b-3p, hsa-miR-4659b-5p, hsa-miR-466, hsa-miR-4662a-3p, hsa-miR-4662a-5p, hsa-miR-4662b, hsa-miR-4664-5p, hsa-miR-4666a-5p, hsa-miR-4667-3p,
hsa-miR-4668-3p, hsa-miR-4668-5p, hsa-miR-4670-3p, hsa-miR-4672, hsa-miR-4675, hsa-miR-4676-5p, hsa-miR-4677-3p, hsa-miR-4677-5p, hsa-miR-4678, hsa-miR-4679, hsa-miR-4680-3p, hsa-miR-4680-5p, hsa-miR-4682, hsa-miR-4684-3p, hsa-miR-4684-5p, hsa-miR-4685-3p, hsa-miR-4685-5p, hsa-miR-4687-3p, hsa-miR-4688, hsa-miR-4689, hsa-miR-4690-3p, hsa-miR-4690-5p, hsa-miR-4691-3p, hsa-miR-4691-5p, hsa-miR-4692,
hsa-miR-4693-3p, hsa-miR-4693-5p, hsa-miR-4694-3p, hsa-miR-4694-5p, hsa-miR-4695-3p, hsa-miR-4695-5p, hsa-miR-4698, hsa-miR-4700-3p, hsa-miR-4701-3p, hsa-miR-4701-5p, hsa-miR-4703-3p, hsa-miR-4703-5p, hsa-miR-4704-3p, hsa-miR-4707-3p, hsa-miR-4708-3p, hsa-miR-4708-5p, hsa-miR-4709-3p, hsa-miR-4709-5p, hsa-miR-4710, hsa-miR-4711-3p, hsa-miR-4711-5p, hsa-miR-4712-3p, hsa-miR-4713-5p, hsa-miR-4715-3p, hsa-miR-4716-3p,
hsa-miR-4716-5p, hsa-miR-4717-3p, hsa-miR-4719, hsa-miR-4720-3p, hsa-miR-4720-5p, hsa-miR-4721, hsa-miR-4722-3p, hsa-miR-4722-5p, hsa-miR-4723-3p, hsa-miR-4723-5p, hsa-miR-4724-3p, hsa-miR-4724-5p, hsa-miR-4725-3p, hsa-miR-4725-5p, hsa-miR-4726-3p, hsa-miR-4726-5p, hsa-miR-4728-5p, hsa-miR-4729, hsa-miR-4731-3p, hsa-miR-4731-5p, hsa-miR-4732-3p, hsa-miR-4732-5p, hsa-miR-4733-3p, hsa-miR-4735-3p, hsa-miR-4735-5p,
hsa-miR-4736, hsa-miR-4737, hsa-miR-4738-3p, hsa-miR-4739, hsa-miR-4741, hsa-miR-4742-3p, hsa-miR-4742-5p, hsa-miR-4743-3p, hsa-miR-4744, hsa-miR-4746-3p, hsa-miR-4747-5p, hsa-miR-4748, hsa-miR-4749-3p, hsa-miR-4752, hsa-miR-4753-3p, hsa-miR-4753-5p, hsa-miR-4755-3p, hsa-miR-4755-5p, hsa-miR-4756-3p, hsa-miR-4756-5p, hsa-miR-4757-5p, hsa-miR-4761-3p, hsa-miR-4761-5p, hsa-miR-4762-5p, hsa-miR-4763-3p,
hsa-miR-4764-5p, hsa-miR-4767, hsa-miR-4768-3p, hsa-miR-4768-5p, hsa-miR-4770, hsa-miR-4771, hsa-miR-4772-3p, hsa-miR-4772-5p, hsa-miR-4773, hsa-miR-4774-3p, hsa-miR-4775, hsa-miR-4776-3p, hsa-miR-4776-5p, hsa-miR-4777-5p, hsa-miR-4779, hsa-miR-4780, hsa-miR-4781-3p, hsa-miR-4782-3p, hsa-miR-4783-5p, hsa-miR-4784, hsa-miR-4786-5p, hsa-miR-4789-3p, hsa-miR-4789-5p, hsa-miR-4793-3p, hsa-miR-4793-5p,
hsa-miR-4795-3p, hsa-miR-4795-5p, hsa-miR-4796-3p, hsa-miR-4796-5p, hsa-miR-4797-3p, hsa-miR-4797-5p, hsa-miR-4798-3p, hsa-miR-4799-3p, hsa-miR-4799-5p, hsa-miR-4800-5p, hsa-miR-4801, hsa-miR-4803, hsa-miR-4804-3p, hsa-miR-4804-5p, hsa-miR-483-3p, hsa-miR-483-5p, hsa-miR-484, hsa-miR-485-5p, hsa-miR-486-3p, hsa-miR-487a-3p, hsa-miR-488-3p, hsa-miR-488-5p, hsa-miR-490-3p, hsa-miR-491-3p, hsa-miR-491-5p,
hsa-miR-492, hsa-miR-494-3p, hsa-miR-495-3p, hsa-miR-495-5p, hsa-miR-496, hsa-miR-497-3p, hsa-miR-497-5p, hsa-miR-498-5p, hsa-miR-499a-3p, hsa-miR-499a-5p, hsa-miR-499b-3p, hsa-miR-499b-5p, hsa-miR-5000-3p, hsa-miR-5000-5p, hsa-miR-5002-3p, hsa-miR-5002-5p, hsa-miR-5003-5p, hsa-miR-5006-3p, hsa-miR-5008-5p, hsa-miR-5009-3p, hsa-miR-500a-3p, hsa-miR-500a-5p, hsa-miR-500b-5p, hsa-miR-501-3p, hsa-miR-501-5p,
hsa-miR-5010-3p, hsa-miR-5010-5p, hsa-miR-5011-3p, hsa-miR-5011-5p, hsa-miR-502-3p, hsa-miR-502-5p, hsa-miR-503-3p, hsa-miR-503-5p, hsa-miR-504-3p, hsa-miR-504-5p, hsa-miR-505-3p, hsa-miR-505-5p, hsa-miR-506-3p, hsa-miR-507, hsa-miR-508-3p, hsa-miR-508-5p, hsa-miR-5087, hsa-miR-5088-3p, hsa-miR-5088-5p, hsa-miR-5089-5p, hsa-miR-509-3p, hsa-miR-5092, hsa-miR-5093, hsa-miR-5100, hsa-miR-511-3p,
hsa-miR-512-3p, hsa-miR-512-5p, hsa-miR-513a-3p, hsa-miR-513a-5p, hsa-miR-513b-5p, hsa-miR-513c-3p, hsa-miR-513c-5p, hsa-miR-514a-3p, hsa-miR-514b-3p, hsa-miR-514b-5p, hsa-miR-515-5p, hsa-miR-516a-3p, hsa-miR-516b-3p, hsa-miR-5186, hsa-miR-5187-5p, hsa-miR-5189-5p, hsa-miR-518a-5p, hsa-miR-518d-5p, hsa-miR-518e-5p, hsa-miR-518f-5p, hsa-miR-5190, hsa-miR-5192, hsa-miR-5193, hsa-miR-5194, hsa-miR-5195-3p,
hsa-miR-5196-3p, hsa-miR-5196-5p, hsa-miR-5197-3p, hsa-miR-5197-5p, hsa-miR-519a-3p, hsa-miR-519a-5p, hsa-miR-519b-3p, hsa-miR-519b-5p, hsa-miR-519c-3p, hsa-miR-519c-5p, hsa-miR-519d-3p, hsa-miR-519d-5p, hsa-miR-519e-5p, hsa-miR-520a-3p, hsa-miR-520a-5p, hsa-miR-520b-3p, hsa-miR-520c-3p, hsa-miR-520c-5p, hsa-miR-520d-3p, hsa-miR-520d-5p, hsa-miR-520e-3p, hsa-miR-520f-5p, hsa-miR-520g-3p, hsa-miR-520g-5p, hsa-miR-520h,
hsa-miR-522-3p, hsa-miR-522-5p, hsa-miR-523-5p, hsa-miR-524-5p, hsa-miR-525-5p, hsa-miR-526a-5p, hsa-miR-526b-3p, hsa-miR-526b-5p, hsa-miR-527, hsa-miR-532-3p, hsa-miR-532-5p, hsa-miR-541-3p, hsa-miR-541-5p, hsa-miR-543, hsa-miR-544b, hsa-miR-545-3p, hsa-miR-548a-5p, hsa-miR-548aa, hsa-miR-548ab, hsa-miR-548ac, hsa-miR-548ad-5p, hsa-miR-548ae-3p, hsa-miR-548ae-5p, hsa-miR-548ah-3p, hsa-miR-548ah-5p,
hsa-miR-548aj-3p, hsa-miR-548aj-5p, hsa-miR-548ak, hsa-miR-548am-3p, hsa-miR-548am-5p, hsa-miR-548ao-3p, hsa-miR-548ap-3p, hsa-miR-548ap-5p, hsa-miR-548aq-3p, hsa-miR-548aq-5p, hsa-miR-548ar-5p, hsa-miR-548as-5p, hsa-miR-548at-5p, hsa-miR-548au-3p, hsa-miR-548au-5p, hsa-miR-548av-5p, hsa-miR-548aw, hsa-miR-548ay-5p, hsa-miR-548az-5p, hsa-miR-548b-3p, hsa-miR-548b-5p, hsa-miR-548bb-3p, hsa-miR-548bb-5p, hsa-miR-548c-3p, hsa-miR-548c-5p,
hsa-miR-548d-3p, hsa-miR-548d-5p, hsa-miR-548e-5p, hsa-miR-548f-5p, hsa-miR-548g-3p, hsa-miR-548g-5p, hsa-miR-548h-3p, hsa-miR-548h-5p, hsa-miR-548i, hsa-miR-548j-3p, hsa-miR-548j-5p, hsa-miR-548k, hsa-miR-548l, hsa-miR-548m, hsa-miR-548n, hsa-miR-548o-5p, hsa-miR-548p, hsa-miR-548s, hsa-miR-548t-3p, hsa-miR-548t-5p, hsa-miR-548w, hsa-miR-548x-3p, hsa-miR-548x-5p, hsa-miR-548y, hsa-miR-548z,
hsa-miR-550a-3p, hsa-miR-550b-2-5p, hsa-miR-552-3p, hsa-miR-555, hsa-miR-557, hsa-miR-5571-5p, hsa-miR-5572, hsa-miR-5579-5p, hsa-miR-558, hsa-miR-5580-3p, hsa-miR-5580-5p, hsa-miR-5581-3p, hsa-miR-5581-5p, hsa-miR-5582-3p, hsa-miR-5582-5p, hsa-miR-5583-3p, hsa-miR-5584-5p, hsa-miR-5586-3p, hsa-miR-5588-5p, hsa-miR-5589-3p, hsa-miR-5589-5p, hsa-miR-559, hsa-miR-5590-3p, hsa-miR-5590-5p, hsa-miR-5591-5p,
hsa-miR-561-3p, hsa-miR-561-5p, hsa-miR-564, hsa-miR-567, hsa-miR-5681b, hsa-miR-5682, hsa-miR-5683, hsa-miR-5684, hsa-miR-5685, hsa-miR-5688, hsa-miR-569, hsa-miR-5690, hsa-miR-5691, hsa-miR-5692a, hsa-miR-5692b, hsa-miR-5692c, hsa-miR-5693, hsa-miR-5694, hsa-miR-5696, hsa-miR-5697, hsa-miR-5698, hsa-miR-5699-3p, hsa-miR-570-3p, hsa-miR-5700, hsa-miR-5702,
hsa-miR-5703, hsa-miR-573, hsa-miR-574-5p, hsa-miR-575, hsa-miR-576-5p, hsa-miR-577, hsa-miR-5787, hsa-miR-579-3p, hsa-miR-580-5p, hsa-miR-582-5p, hsa-miR-583, hsa-miR-584-5p, hsa-miR-585-3p, hsa-miR-585-5p, hsa-miR-586, hsa-miR-587, hsa-miR-588, hsa-miR-589-5p, hsa-miR-590-3p, hsa-miR-591, hsa-miR-592, hsa-miR-593-3p, hsa-miR-595, hsa-miR-596, hsa-miR-597-3p,
hsa-miR-597-5p, hsa-miR-599, hsa-miR-600, hsa-miR-603, hsa-miR-605-5p, hsa-miR-607, hsa-miR-6071, hsa-miR-6072, hsa-miR-6073, hsa-miR-6077, hsa-miR-6079, hsa-miR-608, hsa-miR-6080, hsa-miR-6081, hsa-miR-6083, hsa-miR-6085, hsa-miR-6086, hsa-miR-6088, hsa-miR-6089, hsa-miR-6090, hsa-miR-610, hsa-miR-612, hsa-miR-6127, hsa-miR-6129, hsa-miR-6130,
hsa-miR-6131, hsa-miR-6132, hsa-miR-6133, hsa-miR-6134, hsa-miR-615-3p, hsa-miR-615-5p, hsa-miR-616-3p, hsa-miR-616-5p, hsa-miR-6165, hsa-miR-618, hsa-miR-619-5p, hsa-miR-620, hsa-miR-623, hsa-miR-626, hsa-miR-627-3p, hsa-miR-627-5p, hsa-miR-628-5p, hsa-miR-629-3p, hsa-miR-629-5p, hsa-miR-630, hsa-miR-633, hsa-miR-634, hsa-miR-635, hsa-miR-636, hsa-miR-640,
hsa-miR-641, hsa-miR-642a-3p, hsa-miR-642a-5p, hsa-miR-642b-3p, hsa-miR-642b-5p, hsa-miR-643, hsa-miR-645, hsa-miR-646, hsa-miR-6499-3p, hsa-miR-6499-5p, hsa-miR-650, hsa-miR-6500-3p, hsa-miR-6500-5p, hsa-miR-6501-5p, hsa-miR-6504-3p, hsa-miR-6504-5p, hsa-miR-6506-5p, hsa-miR-6507-5p, hsa-miR-6508-3p, hsa-miR-6508-5p, hsa-miR-6509-3p, hsa-miR-6509-5p, hsa-miR-651-3p, hsa-miR-651-5p, hsa-miR-6510-3p,
hsa-miR-6510-5p, hsa-miR-6511a-3p, hsa-miR-6511a-5p, hsa-miR-6511b-3p, hsa-miR-6512-3p, hsa-miR-6513-5p, hsa-miR-6514-5p, hsa-miR-6515-3p, hsa-miR-6515-5p, hsa-miR-6516-5p, hsa-miR-653-5p, hsa-miR-654-3p, hsa-miR-654-5p, hsa-miR-655-3p, hsa-miR-655-5p, hsa-miR-656-3p, hsa-miR-657, hsa-miR-658, hsa-miR-660-3p, hsa-miR-661, hsa-miR-662, hsa-miR-664a-3p, hsa-miR-664b-3p, hsa-miR-665, hsa-miR-668-3p,
hsa-miR-670-3p, hsa-miR-670-5p, hsa-miR-6715b-3p, hsa-miR-6715b-5p, hsa-miR-6716-5p, hsa-miR-6720-3p, hsa-miR-6720-5p, hsa-miR-6721-5p, hsa-miR-6722-3p, hsa-miR-6726-5p, hsa-miR-6727-3p, hsa-miR-6729-5p, hsa-miR-6730-5p, hsa-miR-6731-5p, hsa-miR-6732-3p, hsa-miR-6732-5p, hsa-miR-6733-3p, hsa-miR-6733-5p, hsa-miR-6734-3p, hsa-miR-6734-5p, hsa-miR-6735-3p, hsa-miR-6735-5p, hsa-miR-6736-5p, hsa-miR-6737-5p, hsa-miR-6738-5p,
hsa-miR-6739-3p, hsa-miR-6739-5p, hsa-miR-6740-3p, hsa-miR-6741-3p, hsa-miR-6742-3p, hsa-miR-6743-5p, hsa-miR-6744-3p, hsa-miR-6745, hsa-miR-6746-5p, hsa-miR-6747-3p, hsa-miR-6747-5p, hsa-miR-6748-5p, hsa-miR-6749-3p, hsa-miR-6751-3p, hsa-miR-6752-3p, hsa-miR-6752-5p, hsa-miR-6753-5p, hsa-miR-6754-3p, hsa-miR-6755-3p, hsa-miR-6755-5p, hsa-miR-6756-3p, hsa-miR-6756-5p, hsa-miR-6757-3p, hsa-miR-6758-3p, hsa-miR-6758-5p,
hsa-miR-6759-3p, hsa-miR-6759-5p, hsa-miR-676-3p, hsa-miR-676-5p, hsa-miR-6760-3p, hsa-miR-6760-5p, hsa-miR-6761-5p, hsa-miR-6762-5p, hsa-miR-6763-5p, hsa-miR-6764-5p, hsa-miR-6765-3p, hsa-miR-6765-5p, hsa-miR-6766-5p, hsa-miR-6768-3p, hsa-miR-6768-5p, hsa-miR-6769a-5p, hsa-miR-6769b-3p, hsa-miR-6769b-5p, hsa-miR-6770-3p, hsa-miR-6770-5p, hsa-miR-6771-3p, hsa-miR-6771-5p, hsa-miR-6772-3p, hsa-miR-6773-3p, hsa-miR-6774-5p,
hsa-miR-6776-5p, hsa-miR-6777-3p, hsa-miR-6778-3p, hsa-miR-6778-5p, hsa-miR-6779-5p, hsa-miR-6780a-5p, hsa-miR-6780b-3p, hsa-miR-6780b-5p, hsa-miR-6781-3p, hsa-miR-6781-5p, hsa-miR-6782-3p, hsa-miR-6783-5p, hsa-miR-6785-5p, hsa-miR-6786-3p, hsa-miR-6788-5p, hsa-miR-6789-3p, hsa-miR-6790-3p, hsa-miR-6790-5p, hsa-miR-6791-3p, hsa-miR-6791-5p, hsa-miR-6792-3p, hsa-miR-6792-5p, hsa-miR-6793-5p, hsa-miR-6794-5p, hsa-miR-6795-3p,
hsa-miR-6795-5p, hsa-miR-6796-5p, hsa-miR-6797-5p, hsa-miR-6798-3p, hsa-miR-6798-5p, hsa-miR-6799-5p, hsa-miR-6800-3p, hsa-miR-6801-5p, hsa-miR-6802-3p, hsa-miR-6805-3p, hsa-miR-6805-5p, hsa-miR-6806-5p, hsa-miR-6807-5p, hsa-miR-6808-3p, hsa-miR-6808-5p, hsa-miR-6809-3p, hsa-miR-6809-5p, hsa-miR-6810-5p, hsa-miR-6812-3p, hsa-miR-6812-5p, hsa-miR-6813-5p, hsa-miR-6814-5p, hsa-miR-6816-3p, hsa-miR-6817-3p, hsa-miR-6818-3p,
hsa-miR-6819-3p, hsa-miR-6819-5p, hsa-miR-6820-3p, hsa-miR-6820-5p, hsa-miR-6821-3p, hsa-miR-6821-5p, hsa-miR-6823-3p, hsa-miR-6825-5p, hsa-miR-6826-3p, hsa-miR-6826-5p, hsa-miR-6827-3p, hsa-miR-6827-5p, hsa-miR-6828-3p, hsa-miR-6828-5p, hsa-miR-6829-3p, hsa-miR-6830-3p, hsa-miR-6831-3p, hsa-miR-6831-5p, hsa-miR-6832-3p, hsa-miR-6832-5p, hsa-miR-6833-3p, hsa-miR-6833-5p, hsa-miR-6834-5p, hsa-miR-6835-3p, hsa-miR-6836-3p,
hsa-miR-6836-5p, hsa-miR-6837-3p, hsa-miR-6837-5p, hsa-miR-6838-3p, hsa-miR-6838-5p, hsa-miR-6839-3p, hsa-miR-6840-3p, hsa-miR-6841-3p, hsa-miR-6841-5p, hsa-miR-6842-3p, hsa-miR-6842-5p, hsa-miR-6843-3p, hsa-miR-6845-3p, hsa-miR-6845-5p, hsa-miR-6846-3p, hsa-miR-6846-5p, hsa-miR-6847-5p, hsa-miR-6848-3p, hsa-miR-6848-5p, hsa-miR-6849-3p, hsa-miR-6851-3p, hsa-miR-6851-5p, hsa-miR-6852-3p, hsa-miR-6853-5p, hsa-miR-6854-5p,
hsa-miR-6855-3p, hsa-miR-6855-5p, hsa-miR-6856-3p, hsa-miR-6856-5p, hsa-miR-6857-3p, hsa-miR-6857-5p, hsa-miR-6858-3p, hsa-miR-6858-5p, hsa-miR-6859-3p, hsa-miR-6859-5p, hsa-miR-6860, hsa-miR-6861-5p, hsa-miR-6862-5p, hsa-miR-6864-3p, hsa-miR-6865-3p, hsa-miR-6866-5p, hsa-miR-6867-3p, hsa-miR-6867-5p, hsa-miR-6868-5p, hsa-miR-6869-5p, hsa-miR-6870-5p, hsa-miR-6871-3p, hsa-miR-6872-3p, hsa-miR-6873-3p, hsa-miR-6873-5p,
hsa-miR-6874-3p, hsa-miR-6874-5p, hsa-miR-6875-3p, hsa-miR-6875-5p, hsa-miR-6876-3p, hsa-miR-6876-5p, hsa-miR-6877-3p, hsa-miR-6877-5p, hsa-miR-6878-3p, hsa-miR-6878-5p, hsa-miR-6879-3p, hsa-miR-6879-5p, hsa-miR-6880-3p, hsa-miR-6880-5p, hsa-miR-6881-3p, hsa-miR-6881-5p, hsa-miR-6882-5p, hsa-miR-6883-3p, hsa-miR-6883-5p, hsa-miR-6884-5p, hsa-miR-6886-3p, hsa-miR-6887-3p, hsa-miR-6887-5p, hsa-miR-6888-3p, hsa-miR-6888-5p,
hsa-miR-6890-3p, hsa-miR-6890-5p, hsa-miR-6891-3p, hsa-miR-6891-5p, hsa-miR-6892-3p, hsa-miR-6892-5p, hsa-miR-6893-3p, hsa-miR-6893-5p, hsa-miR-6894-5p, hsa-miR-6895-3p, hsa-miR-7-1-3p, hsa-miR-7-2-3p, hsa-miR-7-5p, hsa-miR-708-5p, hsa-miR-7106-5p, hsa-miR-7107-5p, hsa-miR-7108-3p, hsa-miR-7109-3p, hsa-miR-711, hsa-miR-7110-3p, hsa-miR-7110-5p, hsa-miR-7111-3p, hsa-miR-7111-5p, hsa-miR-7113-3p, hsa-miR-7114-3p,
hsa-miR-7150, hsa-miR-7151-3p, hsa-miR-7152-3p, hsa-miR-7152-5p, hsa-miR-7153-3p, hsa-miR-7154-3p, hsa-miR-7154-5p, hsa-miR-7156-5p, hsa-miR-7157-5p, hsa-miR-7158-3p, hsa-miR-7159-3p, hsa-miR-7159-5p, hsa-miR-7160-5p, hsa-miR-7161-3p, hsa-miR-7162-3p, hsa-miR-7162-5p, hsa-miR-744-3p, hsa-miR-744-5p, hsa-miR-7515, hsa-miR-760, hsa-miR-761, hsa-miR-762, hsa-miR-764, hsa-miR-765, hsa-miR-766-3p,
hsa-miR-766-5p, hsa-miR-767-5p, hsa-miR-769-5p, hsa-miR-7703, hsa-miR-7704, hsa-miR-7705, hsa-miR-7843-5p, hsa-miR-7844-5p, hsa-miR-7847-3p, hsa-miR-7851-3p, hsa-miR-7852-3p, hsa-miR-7854-3p, hsa-miR-7855-5p, hsa-miR-7856-5p, hsa-miR-7973, hsa-miR-7974, hsa-miR-7977, hsa-miR-802, hsa-miR-8054, hsa-miR-8055, hsa-miR-8056, hsa-miR-8057, hsa-miR-8059, hsa-miR-8060, hsa-miR-8062,
hsa-miR-8063, hsa-miR-8067, hsa-miR-8068, hsa-miR-8070, hsa-miR-8071, hsa-miR-8073, hsa-miR-8079, hsa-miR-8081, hsa-miR-8082, hsa-miR-8083, hsa-miR-8084, hsa-miR-8085, hsa-miR-8087, hsa-miR-8485, hsa-miR-873-3p, hsa-miR-873-5p, hsa-miR-875-5p, hsa-miR-876-3p, hsa-miR-876-5p, hsa-miR-877-3p, hsa-miR-877-5p, hsa-miR-885-3p, hsa-miR-885-5p, hsa-miR-887-3p, hsa-miR-887-5p,
hsa-miR-888-3p, hsa-miR-888-5p, hsa-miR-889-3p, hsa-miR-889-5p, hsa-miR-890, hsa-miR-891a-3p, hsa-miR-891a-5p, hsa-miR-892a, hsa-miR-892b, hsa-miR-9-3p, hsa-miR-9-5p, hsa-miR-920, hsa-miR-921, hsa-miR-922, hsa-miR-92a-2-5p, hsa-miR-92a-3p, hsa-miR-92b-3p, hsa-miR-93-3p, hsa-miR-93-5p, hsa-miR-935, hsa-miR-936, hsa-miR-937-5p, hsa-miR-939-3p, hsa-miR-939-5p, hsa-miR-940,
hsa-miR-942-5p, hsa-miR-943, hsa-miR-944, hsa-miR-9500, hsa-miR-96-5p, hsa-miR-98-5p, hsa-miR-99b-5p
